Organism: Homo sapiens
Source: miEAA, NPInter precursor

microRNAs (1):
- hsa-mir-98

microRNA set: ZNF503-AS2
